TP53I3 (Homo sapiens): relations recorded in curated interaction databases

TP53I3 interacts with ATF2 (BIND) [PMID 15546613]; CTH (BioGRID) [PMID 35831314]; CTNNB1 (BIND) [PMID 15735679]; E2F1 (BIND) [PMID 11799067, 15619620]; E2F3 (BIND) [PMID 11799067]; E2F4 (BIND) [PMID 11799067, 15525513, 15782160]; EEF1G (IntAct/BioGRID/HPRD) [PMID 16169070]; ESR1 (BIND) [PMID 15345050]; FLI1 (BIND) [PMID 16007217]; FOXO3 (BIND) [PMID 15688014]; FUNDC2 (IntAct/BioGRID/HPRD) [PMID 16169070]; GPX3 (BioGRID) [PMID 22461624]; H2AX (BioGRID) [PMID 20023697]; HIF1A (BIND) [PMID 15780936]; HMBS (BioGRID) [PMID 26344197]; JUN (BIND) [PMID 15546613]; MAP4K5 (BioGRID) [PMID 35831314]; MBD1 (BIND) [PMID 14633992]; MBD2 (BIND) [PMID 14633992]; MBD3 (BIND) [PMID 14633992]; MDM2 (BioGRID) [PMID 28605833]; MEAK7 (BioGRID) [PMID 22939629]; MECP2 (BIND) [PMID 14633992]; MYC (BIND) [PMID 15780936]; NUTF2 (BioGRID) [PMID 35831314].
TP53I3 interacts with PLK1 (BioGRID) [PMID 22939629]; POLR2A (BIND) [PMID 15899964]; RBL2 (BIND) [PMID 15525513]; SP1 (BIND) [PMID 15780936]; TAF1 (BIND) [PMID 15899964, 15988478]; TP53 (BIND) [PMID 15780936, 16009130]; TP53BP1 (BioGRID) [PMID 20023697]; TRIM67 (BioGRID) [PMID 36215168]; UBR1 (IntAct/BioGRID/HPRD) [PMID 16169070]; UNC119 (IntAct/BioGRID/HPRD) [PMID 16169070]; USP2-AS1 (BioGRID) [PMID 36359803].